# Ganglion Cysts

Organism: Homo sapiens
Source: miEAA, miRWalk Diseases mature

microRNAs (2):
- hsa-miR-145-5p
- hsa-miR-214-3p
